GO term: single-stranded DNA endonuclease activity
Species: Arabidopsis thaliana
Database: Gene Ontology annotations
Description: Catalysis of the hydrolysis of ester linkages within a single-stranded deoxyribonucleic acid molecule by creating internal breaks.
Identifier: GO:0000014
Synonyms: single-stranded DNA endodeoxyribonuclease activity
Parent terms: is a DNA endonuclease activity; is a hydrolase activity, acting on ester bonds
Child terms with annotated genes: 3' overhang single-stranded DNA endonuclease activity (1)
Aspect: molecular function
Evidence codes: IBA biological aspect of ancestor; IDA direct assay; IEA electronic annotation; IMP mutant phenotype

Genes annotated directly (8):
- BFN1 (bifunctional nuclease i): enables, IDA PMID:10631260; IDA PMID:17651368; IDA PMID:23620482; IEA
- ENDO2 (endonuclease 2): enables, IDA PMID:22506810; IDA PMID:23620482
- ENDO3 (endonuclease 3): enables, IDA PMID:23620482
- ENDO4 (endonuclease 4): enables, IDA PMID:23620482
- ENDO5 (endonuclease 5): enables, IDA PMID:17651368; IDA PMID:23620482; IEA
- MRE11 (DNA repair and meiosis protein (Mre11)): enables, IBA
- UVH1 (Restriction endonuclease, type II-like superfamily protein): enables, IMP PMID:11027708
- UVH3 (5'-3' exonuclease family protein): enables, IBA

Shown not to apply (3):
- ENDO3 : enables, IDA PMID:17651368
- ENDO2 : enables, IDA PMID:17651368
- ENDO4 : enables, IDA PMID:17651368
